Set: PMC7031469 F1
Species: Homo sapiens
Database: Enrichr library PFOCR Pathways 2023
Study: PMC7031469
Set type: genes read from a pathway figure of a published paper
Resource: https://pfocr.wikipathways.org/

Genes (9):
AKT1, APP, BAX, BDNF, CLK1, JUN, SIRT1, TRPA1, ULK1
